CLMP (Homo sapiens): relations recorded in MSigDB transcription factor motif sets

CLMP has its expression controlled by CRX; FOXO4; PAX4; ZEB1.